Organism: Mus musculus
Source: Gene Ontology annotations
Aspect: molecular function
Evidence codes: IBA biological aspect of ancestor; IDA direct assay; IEA electronic annotation; ISO sequence orthology; ISS sequence or structural similarity

Genes annotated directly (2):
- Vnn1 (vanin 1): enables, IDA (part of coenzyme A catabolic process; has input pantetheine) PMID:11042271; IDA PMID:11042271; IEA; ISS; 2 more
- Vnn3 (vanin 3): enables, IDA PMID:11491533; IBA

GO term: pantetheine hydrolase activity
Catalysis of the reaction: (R)-pantetheine + H2O = (R)-pantothenate + cysteamine.
Identifier: GO:0017159
Parent terms: is a hydrolase activity, acting on carbon-nitrogen (but not peptide) bonds, in linear amides
